spliceosomal complex assembly (GO:0000245)
Caenorhabditis elegans, WormEnrichr library GO Biological Process AutoRIF Predicted zscore

Set type: genes predicted for the term from their co-expression with genes already linked to it

Genes (200):
mcd-1, ctr-9, hcp-6, cyl-1, dxbp-1, npp-8, hat-1, ppm-1.D, lin-35, bet-1, smrd-1, sas-6, thoc-2, smc-3, mel-28, apr-1, athp-1, taf-1, jmjd-2, ced-9, src-1, phf-10, trr-1, ccr-4, mys-2,
pop-1, uba-2, hrpu-1, efl-1, Y50D7A.8, mes-4, knl-2, Y75B8A.8, cyk-4, prp-8, evl-14, rga-4, T18D3.1, npp-3, rif-1.1, Y116A8C.9, set-16, scc-3, let-418, srrt-1, rsr-2, sdc-1, pqe-1, smgl-2, tam-1,
cec-5, rsa-2, pnn-1, F53H1.4, sas-7, ergo-1, chd-7, dpy-21, tsct-2, met-1, unc-40, hrpr-1, tcer-1, efn-4, F44E2.7, lin-15B, picd-1, ama-1, cyn-16, acin-1, wve-1, smk-1, top-1, arid-1, Y92H12BR.7,
pfs-2, rig-4, citk-1, ccar-1, hsr-9, gei-6, pcmd-1, npp-10, athp-2, taf-3, nono-1, lin-13, mcm-2, mcm-10, F44F1.6, lem-4, ctf-4, hex-3, F33E11.3, sup-17, dsh-2, top-2, C52B9.8, swsn-9, let-711,
lin-38, swsn-3, hmg-4, F59E12.9, ssl-1, C37C3.1, ric-8, mep-1, Y77E11A.7, ubr-5, dpy-22, sas-1, sumv-1, gsox-1, chd-1, clsp-1, hrpu-2, bltp-2, ceh-100, C50F2.2, cam-1, mab-20, ten-1, gei-4, pqn-65,
ani-1, T24G10.2, par-2, rfc-1, hmr-1, lex-1, sftb-2, citk-2, npp-21, let-765, chd-3, cacn-1, unc-71, tlk-1, ppm-1.G, mrck-1, swsn-2.2, pbrm-1, tres-1, maco-1, attf-2, pole-1, him-1, sap-140, cec-8,
swsn-7, atg-9, swsn-4, wnk-1, vps-72, F33H2.3, cnk-1, C15C6.3, dpy-28, gmn-1, ddx-46, cbp-1, skp-1, Y48G1C.8, fcd-2, sin-3, sftb-1, lin-36, W04A8.6, sop-3, T19H12.2, Y25C1A.8, sam-10, spt-5, pqn-59,
nucl-1, rha-1, jhdm-1, smc-4, sdc-3, spat-3, cdh-4, baz-2, tim-1, mtm-3, nurf-1, pqn-87, H05C05.1, vab-1, emb-5, taf-7.2, attf-3, snrp-200, hcp-1, pqn-41, icp-1, set-26, 2L52.1, isw-1, pqn-20
